# Rhinosinusitis

Organism: Rattus norvegicus
Source: Rat Genome Database disease ontology annotations
Evidence codes: IDA direct assay; ISO sequence orthology

Inflammation of the NASAL MUCOSA in the NASAL CAVITIES and in one or more of the PARANASAL SINUSES.

Genes annotated directly (19):
- Serpine1 (serpin family E member 1): ISO PMID:21711960
- Prkra (protein activator of interferon induced protein kinase EIF2AK2): severity, ISO PMID:22961479
- Hgf (hepatocyte growth factor): susceptibility, ISO PMID:20416453
- Il10 (interleukin 10): ISO PMID:23168151
- C3 (complement C3): ISO PMID:19593977
- Mmp9 (matrix metallopeptidase 9): ISO PMID:23401274
- Ptgdr2 (prostaglandin D2 receptor 2): ISO PMID:37779524
- Tnf (tumor necrosis factor): ISO PMID:11197112; ISO PMID:20147558
- Il4 (interleukin 4): treatment, ISO PMID:12787306
- Il17a (interleukin 17A): ISO PMID:19672092
- Ccl20 (C-C motif chemokine ligand 20): ISO PMID:16702571
- Il22ra1 (interleukin 22 receptor subunit alpha 1): susceptibility, ISO PMID:19393422
- Tlr2 (toll-like receptor 2): ISO PMID:22182736 | susceptibility, ISO PMID:21493395
- Igf1 (insulin-like growth factor 1): ISO PMID:20713758
- Il1b (interleukin 1 beta): ISO PMID:11197112
- Muc5ac (mucin 5AC, oligomeric mucus/gel-forming): treatment, IDA PMID:19389874; IDA PMID:23131200
- Tlr4 (toll-like receptor 4): ISO PMID:22182736
- Anxa1 (annexin A1): ISO PMID:22279949
- C4a (complement C4A (Rodgers blood group)): disease progression, ISO PMID:16879240

Further genes annotated to more specific terms (35):
- RT1-Bb (RT1 class II, locus Bb)
- Tlr3 (toll-like receptor 3)
- Crlf2 (cytokine receptor-like factor 2)
- Il1rn (interleukin 1 receptor antagonist)
- Tslp (thymic stromal lymphopoietin)
- Il5 (interleukin 5)
- Prg2 (proteoglycan 2, pro eosinophil major basic protein)
- Tlr8 (toll-like receptor 8)
- Il21 (interleukin 21)
- Ptgds (prostaglandin D2 synthase)
- Rora (RAR-related orphan receptor A)
- Csta (cystatin A)
- Cyp27b1 (cytochrome P450, family 27, subfamily b, polypeptide 1)
- Il22 (interleukin 22)
- Cyp24a1 (cytochrome P450, family 24, subfamily a, polypeptide 1)
- Mbl2 (mannose binding lectin 2)
- Pcdh1 (protocadherin 1)
- Cd8a (CD8 subunit alpha)
- Cdhr3 (cadherin-related family member 3)
- Prdx6 (peroxiredoxin 6)
- Oxr1 (oxidation resistance 1)
- Mir19a (microRNA 19a)
- Il1rl1 (interleukin 1 receptor-like 1)
- Prnp (prion protein)
- Alox5 (arachidonate 5-lipoxygenase)
- Tlr5 (toll-like receptor 5)
- Ptgs2 (prostaglandin-endoperoxide synthase 2)
- Ltc4s (leukotriene C4 synthase)
- Tlr6 (toll-like receptor 6)
- Tlr7 (toll-like receptor 7)
- Glcci1 (glucocorticoid induced 1)
- Spink5 (serine peptidase inhibitor, Kazal type 5)
- Il6 (interleukin 6)
- Il17f (interleukin 17F)
- Tlr9 (toll-like receptor 9)

Identifier: DOID:9005941
Parent terms: is a sinusitis; is a rhinitis
Child terms with annotated genes: Allergic Rhinosinusitis (1); Chronic Rhinosinusitis (39)
